# T cell meandering migration

Organism: Mus musculus
Source: Gene Ontology annotations
Aspect: biological process
Evidence codes: IMP mutant phenotype

The random-like motility observed for T cells in lymph nodes which enhances surveillance of antigens presented by major histocompatibility complex (MHC) molecules on antigen presenting cells (APCs).

Genes annotated directly (1):
- Myo1g (myosin IG): acts upstream of or within, IMP (occurs in T cell; occurs in lymph node) PMID:25083865

Identifier: GO:0120117
Synonyms: T cell meandering search
Parent terms: is a T cell migration
